accumulated cell corpses WBPhenotype:0000241
Caenorhabditis elegans, WormEnrichr library RNAi Phenotypes WormBase 2018

Set type: genes associated with a phenotype

Genes (64):
ced-1, his-27, his-30, his-29, his-42, scrm-6, his-28, his-4, his-22, his-32, his-12, his-54, tat-4, his-9, his-46, scrm-7, scrm-3, cdl-1, his-52, his-49, vps-34, mtm-1, his-47, his-43, tat-5,
prmt-5, his-18, his-26, tat-2, scrm-1, his-50, his-25, his-33, tat-1, tat-3, his-61, his-60, his-34, his-20, his-65, his-45, F56A11.6, his-13, his-57, gex-2, bir-1, his-56, his-44, his-5, his-68,
scrm-4, scrm-5, his-59, his-11, his-16, his-64, let-607, scrm-8, his-40, his-38, his-15, tfg-1, scrm-2, abi-1
